Organism: Homo sapiens
Source: Enrichr library TISSUES Curated 2025
Set type: genes or proteins expressed in a tissue or cell type
Resource: https://tissues.jensenlab.org/Search

Genes (209):
PTP4A1, UQCRC1, GABRB3, ACAD8, GPC1, ENPP1, ARTN, ITGA11, ATF4, SDC2, SLC35B2, EIF2S1, VOPP1, BIN1, GUSB, ANXA7, TAGLN, HDAC3, TPM1, LGALS1, TPM2, PTGS1, ERCC4, CRY1, PTPN13,
CCKBR, MMP1, FERMT2, KRR1, PEX26, NR3C1, MAVS, NADK, CANX, LOXL1, EEF1B2, SNRPB, NEK9, VCAN, MTR, PPP2CB, CALD1, ERCC2, TFPI2, FLNC, MBD1, PAN3, SH3BP4, CC2D1A, FBLN2,
RET, IST1, TNFAIP6, NFATC3, PPP2CA, NAT8, VTI1B, PFDN5, LAMP2, RCAN2, SLC29A3, CCL13, CRELD1, IGFBP6, LRP12, CHN1, SMPD1, ABL1, SDHB, TMED4, MMP3, NDFIP1, F5, HSPA5, PTP4A3,
OAZ1, HMGA2, LRRC8A, NDST1, IL24, RECK, GOLT1B, PARP2, KDELR1, TIPRL, COL6A1, C1QBP, APP, IL6, HNRNPA1, EGFL7, GOLGA8B, ZNF75D, COL6A2, ASAH1, GLMN, COL3A1, RPL7, MAP1B, SMC1A,
CACNA1C, PPP2R2A, AREG, HMGCS1, GAK, LOC112694756, UQCRB, VPS72, PLEKHG5, TRIP11, TMEM184B, XPA, SLC3A2, PARP1, FPGS, SDC4, S100A6, H3-3B, VIM, CHMP1A, UQCR11, EEF1D, SHOX2, PSME1, ABR,
YJU2B, TRIO, IFNGR2, AXL, FAIM2, UBE2V1, ZDHHC17, PRRX2, MIB2, HR, RAD17, NEU4, ATP7A, COL16A1, TWF1, GLYAT, TCF7L2, GALT, TBP, SLC35A2, AP3M1, PTK7, PPA2, MBTPS2, COL6A3,
UBE2Z, THBS2, PIGC, DUT, HERPUD1, SERPINH1, ERLN, CFLAR, GALC, ZBTB7B, TINF2, NR4A2, AKR1C1, CACNA1B, NDFIP2, ITGA3, TPM4, SLC35D4, ADI1, MFAP3, ADAP1, CCNG1, TOMM20, CXCL12, ATM,
KDM2B, CDK7, GTF2H5, PXMP2, BMPR2, LGALS3BP, KDM5C, COQ5, GALNT14, PAPPA, HPSE, RBMS3, CANT1, LY6K, FN1, GLTP, ZDHHC13, KLC3, SOS1, SDC1, ARL6IP5, PYCARD, MOXD1, PCCB, RTN4,
FBN1, GPHRA, KAT5, IL20RA, LTBP1, SHC1, PLOD2, IDO1, INSR

Set: FIBROBLAST
